Organism: Homo sapiens
Source: ChEA3 tissue library, lymphatic
Content: genes co-expressed with the factor in samples of this tissue

Co-expressed genes (300):
FSCN2 PRAG1 PRR12 CACTIN TNK2 WDFY4 PDLIM1P1 RAPGEF1 SBF1 PHRF1 FMNL3 CIITA NTN3 LENG8 MICAL3 CLIP2 LARGE2 TCF3 FBRS RABEP2 BTBD6P1 TRAK1 ANKRD11 PLXNA3 BLK
PRRC2A CARNS1 LYL1 GRAPL FBXO46 CD37 TLE3 PTBP1P PAX5 ZC3H18 ATP2A3 NPAP1P4 SRRM2 MS4A1 HLA-DQA1 UBP1 PRKD2 RHBDF2 ZBTB12BP RP11-192H23.4 ZNF418 PRSS42P REXO1 PRRC2B PLEC
ADAM28 FTOP1 BTBD2 JADE2 POU2AF1 CD74 SEL1L3 ZNF783 LSM14B STKLD1 TIGD5 PMS2P3 NSUN5P1 ABHD16B SLC38A9 GGA2 RP11-330H6.5 KDM4B KCNN4 ARHGEF2 FCHSD2 RP11-435F17.3 ENPP7P12 CTA-150C2.20 ZRSR2P1
RP11-815I9.3 FP325331.1 ALOX12 PLD4 MAP4K2 MED25 ACIN1 KMT2B NPAP1P6 BBS5 VN2R19P ARHGEF18 ELK2AP STX7 RP11-29H23.6 FAM53B SCAF1 U2AF2 LINGO3 SOX10 ADD1 MKNK2 TMEM131 NOP9 STAT6
ZNF469 OR52P1 SYMPK UNKL TBC1D27P HIP1R GRIN3B ZNF860 POU2F2 SIPA1L3 CD22 PPM1J RPL9P33 DMWD AC011816.1 SPINDOC LPAR5 C15orf40 AC087163.2 CIR1P2 CDK13 NEK6 ZNF672 VAV2 KLC1
TNFRSF13C SETD1A TAF4 PLEKHG7 MORN1 SHISA8 TSC22D4 BICRA KCNH8 PIK3C2B BNIP3P26 SIDT2 C1QBPP2 SFPQ MTCO1P54 ZNF580 DHX37 KYNUP1 FGD2 CARMIL2 HLA-DOA QSOX2 SF3A2 CTB-133G6.1 DOT1L
AP000769.1 ZC3H7B SLC12A9 ITPR1 BTN2A2 DVL2 TEP1 SLC7A5P2 ICOSLG POLR2J3 TATDN2 RP11-403N16.5 VHL PARP15 AKT2 TEKTIP1 CHRNG RP11-564A8.4 SENP3 ZMIZ2 SH2B1 PRSS53 HNRNPH1P1 GDF1 HLA-DQB1
HCG4P11 RP11-49E18.1 PTPN2P1 KCNC3 SMG9 OGA ZNF587P1 FBRSL1 PBX2 CLSTN1 HPS4 SLC12A3 CCDC106 VTI1BP2 DRD4 OLFM5P GGN STRADA SUDS3P1 DGKD IKZF3 FIZ1 NOM1 RABL6 ANKRD61
FAM120A ABHD17AP5 UPF1 CORO1B KHSRP AD000091.3 MYO18A CD19 RP13-122B23.9 DDX51 SMARCD1 VMAC ZNF740 DCAF16 DDX17 PRKCE DNM2 ANKMY1 MTND2P9 MLLT6 ZCCHC3 UBE2Z DCAF15 STAG3L5P CTD-2245F17.3
IQSEC1 CYB561A3 SF1 BRD4 FBXO41 FCRL1 ZBTB22 PPP6R1 BAG6 DENND4B CAPN14 FRS3 MYO9B NCOR2 GTPBP2 ARL10 HNRNPL TLR7 ST6GAL1 BANK1 TSSK5P MRPS25 KMT2D RBM15B FOXP4
DNAJC10 SAFB2 CBLN3 WASH5P ARID1B PCDHGA7 CMTR1 MTX3 ZNF777 SIN3B MTCO1P51 TMEM86B KCNAB3 MAPK8IP3 ZNF594 PRPF19 PHOX2A ATXN7L3 CARS2 RHEBP3 BCL9L HSD17B1P1 ZC3H4 PPP1R16B AHSA2P
TMEM65 FZR1 RP11-111F5.2 NLRC5 KIF3B TNRC18P1 PPM1K ZNF395 SLC2A11 CELF1 ZNF628 OPRL1 HLA-DPA2 PMS2CL APC2 HLA-DMB RERE TSBP1 HNRNPA1P49 RPL41P2 RPL23AP50 TFEB BRD9 CRB2 PKD1P1

Transcription factor: ZBTB12 (zinc finger and BTB domain containing 12)
